GO term: positive regulation of phospholipase C-activating G protein-coupled receptor signaling pathway
Species: Mus musculus
Database: Gene Ontology annotations
Description: Any process that activates or increases the frequency, rate or extent of phospholipase C-activating G protein-coupled receptor signaling pathway.
Identifier: GO:1900738
Synonyms: activation of G protein signaling, coupled to IP3 second messenger (phospholipase C activating); activation of G protein signalling, coupled to IP3 second messenger (phospholipase C activating); activation of G-protein coupled receptor signaling pathway coupled to IP3 second messenger; activation of G-protein signaling, coupled to IP3 second messenger (phospholipase C activating); activation of G-protein signalling, coupled to IP3 second messenger (phospholipase C activating); activation of PLC-activating GPCR signaling pathway
Parent terms: is a positive regulation of G protein-coupled receptor signaling pathway; is a regulation of phospholipase C-activating G protein-coupled receptor signaling pathway
Regulates: positively regulates phospholipase C-activating G protein-coupled receptor signaling pathway
Aspect: biological process
Evidence codes: IDA direct assay; IEA electronic annotation; IMP mutant phenotype; ISO sequence orthology; ISS sequence or structural similarity

Genes annotated directly (8):
- Nrxn1 (neurexin I): involved in, ISO
- Pkd2 (polycystin 2, transient receptor potential cation channel): involved in, IEA; ISO
- Grp (gastrin releasing peptide): involved in, IMP PMID:26658875
- Rgs2 (regulator of G-protein signaling 2): involved in, IMP PMID:19127022
- Chga (chromogranin A): involved in, ISS; ISO
- F2 (coagulation factor II): involved in, IEA; ISO
- Gpr27 (G protein-coupled receptor 27): acts upstream of or within, IDA PMID:22253604; IMP PMID:22253604
- Prkd1 (protein kinase D1): involved in, ISS; IEA; ISO
